Organism: Sus scrofa
Source: Gene Ontology annotations
Aspect: cellular component
Evidence codes: IEA electronic annotation

Genes annotated directly (2):
- CALCR: part of, IEA
- RAMP3: part of, IEA

GO term: amylin receptor complex 3
A G protein-coupled receptor complex that serves as a receptor for amylin polypeptide (AMY) and consists of a calcitonin receptor (CTR/CALCR) and a receptor activity-modifying protein (RAMP) 3. Amylin receptor complex 3 (AMY3) also serves as a receptor for the amyloid-beta complex. Ligand binding to AMY3 results in increased cytosolic calcium ion levels and in activation on multiple intracellular signaling pathways.
Identifier: GO:0150058
Synonyms: AMY3 complex
Parent terms: is a amylin receptor complex
